Organism: Homo sapiens
Source: Enrichr library Rummagene signatures
Set type: gene sets mined from supplementary tables of open-access papers
Resource: https://rummagene.com/

Labelled down (31):
COL11A1 HSPA5 PSME1 CHSY1 HSP90AA1 CD81 MMP2 ACVR1 VCAM1 SLC25A5 SEPHS2 NUDT2 YWHAZ SEC22B PSMB5 LDHB HSP90AA4P RPS20 SREBF1 SH3GL3 MMP14 UCHL1 GUSB TNC QDPR
CCNG1 PGK1 ATF4 THBS3 ITGA5 APP

Gene list: PMC3102668-pone.0019774.s021.xls-LT3 Vs LT2-down Regulation-Human Gene
Study: PMC3102668
